Compound: MECOPROP
Species: Homo sapiens
Database: DSigDB
Evidence: PubChem bioassay activity

Targets (3):
- TNNC1 (troponin C1, slow skeletal and cardiac type)
- TNNI3 (troponin I3, cardiac type)
- TNNT2 (troponin T2, cardiac type)
